positive regulation of interleukin-23 production
Rattus norvegicus, Gene Ontology annotations

Any process that activates or increases the frequency, rate, or extent of interleukin-23 production.

Identifier: GO:0032747
Synonyms: positive regulation of IL-23 production; up regulation of interleukin-23 production; up-regulation of interleukin-23 production; upregulation of interleukin-23 production
Parent terms: is a positive regulation of cytokine production; is a regulation of interleukin-23 production
Regulates: positively regulates interleukin-23 production
Aspect: biological process
Evidence codes: IEA electronic annotation; ISO sequence orthology

Genes annotated directly (2):
- Csf2 (colony stimulating factor 2): involved in, IEA; ISO
- Myd88 (MYD88, innate immune signal transduction adaptor): involved in, IEA; ISO

Genes annotated directly: involved in, ISO (5):
Il17a, Ifng, Plcg2, Il17ra, Clec7a
